Transcription factor: Pax3 (paired box 3)
Species: Mus musculus
Database: TFLink, small- and large-scale evidence

Targets (3236):
1700020N01Rik, 1700064H15Rik, 1810024B03Rik, 1810062G17Rik, 3110070M22Rik, 4921508M14Rik, 4930519G04Rik, 4930544D05Rik, 4930579F01Rik, 4933430I17Rik, 5930422O12Rik, A730061H03Rik, A930033H14Rik, AA474408, Aaas, Aacs, Aasdh, Aasdhppt, Abca4, Abca7, Abcb1a, Abcc5, Abcd3, Abce1, Abcf1,
Abcg2, Abhd11, Abhd14a, Abhd14b, Abhd17b, Abhd18, Abhd4, Abitram, Abl1, Abraxas1, Abtb3, Acaa1a, Acad11, Acad8, Acbd4, Acbd5, Acbd6, Acin1, Ackr4, Aco1, Acot2, Acot7, Acp2, Acp6, Acsl4,
Acsm3, Actl6a, Actn1, Actr3, Actr6, Adam12, Adam19, Adamts14, Adamts5, Adamtsl2, Adamtsl4, Adar, Adat1, Adck5, Adcy10, Adcy7, Adgra1, Adgrf4, Adgrl2, Adh4, Adh5, Adh7, Adnp, Adprs, Adrb2,
Adss2, Aebp2, Afdn, Afg1l, Afp, Aftph, Agbl5, Agk, Ago3, Agtpbp1, Ahctf1, Ahsa2, Ahsg, Ak2, Akap10, Akna, Aknad1, Akr1b1, Akr1b8, Akr1c14, Akt2, Aktip, Alad, Aldh18a1, Aldh3a1,
Aldh3a2, Alg11, Alg12, Alg13, Alg3, Alg9, Alkbh1, Alkbh3, Alkbh5, Alkbh7, Alms1, Als2, Alyref2, Ambra1, Amd1, Amdhd2, Amfr, Amigo1, Amn1, Amotl2, Ampd2, Amz2, Anapc10, Anapc15, Anapc16,
Anapc2, Anapc4, Anapc5, Angel1, Angpt1, Angpt2, Angptl4, Ank1, Ankhd1, Ankib1, Ankle2, Ankmy1, Ankrd10, Ankrd12, Ankrd13a, Ankrd13c, Ankrd16, Ankrd17, Ankrd2, Ankrd24, Ankrd37, Ankrd40, Ankrd49, Ankrd50, Ankrd66,
Ano7, Anp32e, Antkmt, Anxa5, Aoc3, Ap1ar, Ap1g1, Ap1s2, Ap2a1, Ap3d1, Ap3m1, Ap3m2, Ap3s2, Ap4e1, Ap4m1, Ap4s1, Apba1, Apc, Aph1a, Apobr, Apoh, Apon, Appl2, Aptx, Aqr,
Araf, Arcn1, Arf4, Arfgap2, Arhgap1, Arhgap12, Arhgap21, Arhgap24, Arhgap28, Arhgdib, Arhgef10l, Arhgef18, Arhgef2, Arid1a, Arid1b, Arid3a, Arid4a, Arid5b, Ark2n, Arl1, Arl6ip5, Arl9, Armh1, Armh3, Arnt,
Arnt2, Arpc3, Arpc4, Arpc5, Arpc5l, Arpp21, Arsk, Art3, Asap1, Asb15, Asb2, Asb4, Asb8, Ascc1, Ascc3, Asf1b, Asic5, Asl, Asnsd1, Aspa, Asph, Aspn, Ass1, Aste1, Asxl1,
Asxl2, Atad2, Atad5, Atat1, Atf2, Atf3, Atf4, Atf6, Atf7ip, Atg13, Atg16l1, Atg2a, Atg2b, Atg7, Atic, Atl2, Atl3, Atm, Atosa, Atox1, Atp11b, Atp13a3, Atp2c1, Atp5f1c, Atp5mc2,
Atp5mc3, Atp5me, Atp5mg, Atp5po, Atp6v0a2, Atp6v0d1, Atp6v1a, Atp6v1f, Atp6v1g2, Atp6v1h, Atp7b, Atp9b, Atrx, Atxn7l3b, Aup1, Aurkaip1, Avpi1, Azi2, B3galt4, B4galt7, Babam1, Babam2, Bacc1, Bach2, Bag4,
Bag6, Banf1, Banp, Baz2b, Bbs1, Bbx, BC025920, BC034090, Bcar3, Bckdhb, Bcl2l13, Bcl6, Bcl7a, Bcl9, Bclaf1, Bcor, Bcs1l, Bdh2, Bdnf, Bdp1, Begain, Bet1, Bicdl1, Birc5, Birc6,
Blcap, Blm, Bloc1s1, Bloc1s4, Bltp1, Bmf, Bmp4, Bmpr1a, Bmpr2, Bms1, Bnc2, Bnip1, Bnip3l, Bod1, Bola1, Bola2, Bola3, Borcs5, Borcs6, Bpifc, Bpnt2, Bptf, Braf, Brat1, Brca1,
Brd2, Brf2, Brip1, Brix1, Brms1l, Brox, Brpf1, Brpf3, Bscl2, Bsdc1, Btbd19, Btbd8, Btf3, Btf3l4, Btg1, Bub3, Bzw1, C1d, C1galt1c1, C1qbp, C2cd3, C2cd4a, C2cd5, Ca14, Ca7,
Cacng2, Cald1, Calhm1, Calm1, Calm2, Calm3, Calr3, Calu, Camk2d, Camkmt, Caml, Camsap2, Cand1, Cap1, Cap2, Capn10, Capn15, Caprin1, Capza1, Card19, Carf, Casp12, Casp2, Casp7, Casq2,
Castor2, Casz1, Catsper2, Cavin3, Cbr3, Cbx5, Cbx7, Ccar2, Ccdc12, Ccdc126, Ccdc146, Ccdc163, Ccdc166, Ccdc167, Ccdc17, Ccdc179, Ccdc191, Ccdc28a, Ccdc43, Ccdc47, Ccdc50, Ccdc59, Ccdc6, Ccdc71l, Ccdc73,
Ccdc90b, Ccl2, Ccl9, Ccm2, Ccne2, Ccng1, Ccng2, Ccni, Ccnl1, Ccny, Ccsap, Ccser2, Cct4, Cct7, Cct8, Ccz1, Cd24a, Cd2bp2, Cd34, Cd44, Cd59b, Cdc16, Cdc25a, Cdc25c, Cdc26,
Cdc37, Cdc37l1, Cdc42ep3, Cdc42ep4, Cdc42se1, Cdc50a, Cdc5l, Cdc6, Cdc73, Cdca5, Cdhr4, Cdk1, Cdk12, Cdk14, Cdk17, Cdk2ap1, Cdk2ap2, Cdk5, Cdk5r2, Cdk5rap1, Cdk8, Cdkn1a, Cdkn1b, Cdkn2d, Cdnf,
Cdon, Ceacam18, Cebpb, Cebpd, Celf2, Cenatac, Cenpa, Cenpb, Cenpc1, Cenpo, Cenpq, Cenpt, Cenpu, Cep104, Cep128, Cep131, Cep170, Cfap298, Cfap36, Cfap53, Cfap69, Chchd2, Chchd2l2, Chchd4, Chchd5,
Chd1, Chd2, Chd3, Chd8, Chka, Chkb, Chmp2a, Chmp3, Chmp6, Chordc1, Chp1, Chrdl1, Chrna5, Chrna9, Chrne, Chst14, Chst4, Chsy1, Chtop, Ciao1, Ciao2b, Ciao3, Ciita, Cipc, Cirbp,
Cit, Cited2, Ciz1, Cks2, Clasp1, Clasp2, Clcn2, Clcn3, Clcnka, Clec7a, Clhc1, Clic1, Clic4, Clint1, Clk4, Cln3, Clp1, Clpb, Clpp, Clptm1, Clpx, Cltc, Cmc1, Cmc2, Cmtm6,
Cmtr1, Cngb1, Cnih4, Cnn3, Cnnm2, Cnnm3, Cnot1, Cnot12, Cnot2, Cnot6, Cnpy2, Cnpy3, Cnr1, Cntd1, Cntf, Cntnap1, Cntrl, Coa6, Coasy, Cobll1, Cog4, Cog8, Coil, Col16a1, Col18a1,
Col1a2, Col26a1, Col4a2, Col5a2, Col6a3, Colgalt1, Commd1, Commd1b, Commd2, Commd4, Commd5, Cope, Cops2, Cops3, Cops4, Cops5, Cops7b, Coq3, Coq4, Coq6, Coq7, Cox10, Cox14, Cox15, Cox20,
Cox6a1, Cox6c, Cox7a1, Cp, Cpa6, Cpd, Cpeb2, Cpeb3, Cpn1, Cpsf1, Cpsf3, Cpsf6, Cr1l, Creb3l2, Crebl2, Creg1, Creld2, Crispld2, Crlf3, Crls1, Crocc, Crot, Crtap, Crybg1, Cryz,
Cryzl1, Cs, Csde1, Csgalnact1, Csgalnact2, Csnk1a1, Csnk1g2, Csnk2b, Csrp2, Cstad, Cstf2, Cstf2t, Ctbp2, Ctc1, Ctdsp2, Ctdspl2, Ctif, Ctnnd1, Ctps1, Ctsl, Ctss, Ctu1, Ctu2, Cuedc2, Cul3,
Cul4a, Cul5, Cul7, Cutc, Cwc25, Cwc27, Cwf19l2, Cxcl1, Cxcl5, Cxcr3, Cxxc4, Cyb5a, Cyb5rl, Cyp20a1, Cyp2ab1, Cyp2r1, Cyp4f13, Cyp51, Cyren, Cystm1, Cyth1, Czib, D5Ertd579e, Dad1, Dap,
Dbf4, Dbil5, Dbp, Dcaf1, Dcaf11, Dcaf12, Dcaf17, Dcaf6, Dcbld2, Dclk2, Dcp1a, Dcph1, Dct, Dctn1, Dctn5, Dctn6, Dctpp1, Dcun1d3, Dcxr, Ddah2, Ddb2, Ddit3, Ddost, Ddrgk1, Ddt,
Ddx1, Ddx20, Ddx24, Ddx39a, Ddx39b, Ddx3x, Ddx41, Ddx42, Ddx46, Ddx49, Ddx50, Ddx52, Ddx56, Dedd, Dennd1a, Dennd1b, Dennd6b, Denr, Depdc1b, Deptor, Dexi, Dffa, Dffb, Dgkz, Dglucy,
Dhcr7, Dhodh, Dhrs13, Dhrs7b, Dhrs9, Dhx15, Dhx16, Dhx33, Dhx38, Dhx57, Dimt1, Disp2, Dkc1, Dlg1, Dlst, Dlx1, Dmac1, Dmap1, Dmrt2, Dmrta2, Dnaaf10, Dnah8, Dnaja2, Dnaja3, Dnajb12,
Dnajc1, Dnajc10, Dnajc14, Dnajc15, Dnajc17, Dnajc21, Dnajc24, Dnajc7, Dnajc8, Dnali1, Dnm1, Dnmbp, Dnpep, Dop1a, Dpf2, Dph2, Dpm1, Dpp9, Dpy19l1, Dpy19l4, Drap1, Drc11l, Drc3, Drc8, Drg2,
Drgx, Dse, Dsp, Dst, Dstn, Dstyk, Dtna, Dtnb, Dtwd1, Dtx3l, Dtx4, Dus1l, Dusp1, Dusp12, Dusp13, Dusp16, Dusp23, Dusp3, Dusp7, Dynap, Dync1li1, Dync2h1, Dynll1, Dynlt2b, Dynlt4,
Dysf, E2f7, E4f1, Eapp, Ears2, Ebag9, Ebf1, Ecd, Ece2, Ech1, Echdc3, Eci1, Eci2, Edaradd, Edil3, Edrf1, Eef1akmt1, Eef1akmt4, Eef1g, Eeig2, Efcab11, Efcab6, Efcab7, Efcab9, Efna1,
Egf, Egfl7, Egln1, Egln2, Egr2, Ehd1, Ehd4, Eid1, Eif1ad, Eif2ak3, Eif2ak4, Eif2b2, Eif2b4, Eif3a, Eif3d, Eif3f, Eif3g, Eif3h, Eif4a2, Eif4b, Eif4e, Eif4e2, Eif4ebp1, Eif4ebp2, Eif4enif1,
Eif4g2, Elavl1, Elavl2, Elf1, Elk4, Elmo2, Elmod2, Elmod3, Eloc, Elp1, Elp2, Elp3, Emc7, Eme2, Emilin1, Eml4, Eml6, Emp1, Endov, Eng, Eno1, Enthd1, Entpd7, Entpd8, Entrep2,
Eogt, Epb41l2, Epb41l4a, Epha1, Ephb3, Epo, Eprs1, Eps15, Eps15l1, Eps8, Eral1, Erbb3, Ercc2, Ergic1, Ergic2, Eri3, Ermn, Erp44, Esco1, Esf1, Esr1, Esr2, Esrp1, Esyt1, Etfbkmt,
Etl4, Etnk1, Ets1, Ets2, Etv5, Etv6, Evi2a, Evi2b, Evi5, Ewsr1, Exoc2, Exosc10, Exosc2, Exosc4, Exosc9, Ext2, Ezh2, Fam107b, Fam114a1, Fam117b, Fam149b, Fam161a, Fam161b, Fam171a1, Fam178b,
Fam185a, Fam20b, Fam216a, Fam227b, Fam241a, Fam243, Fam43a, Fam53b, Fam76a, Fam98a, Fam98b, Fancc, Farp1, Fasn, Fastk, Fastkd2, Fastkd5, Fbln5, Fbln7, Fbxl17, Fbxl18, Fbxl20, Fbxl4, Fbxo22, Fbxo30,
Fbxo33, Fbxo34, Fbxo36, Fbxo46, Fbxo47, Fbxw7, Fbxw8, Fcho2, Fchsd2, Fdx2, Fdxacb1, Fem1b, Fer1l4, Fgd4, Fgfbp3, Fgfr1op2, Fgfr4, Fggy, Fh1, Fhip2a, Fignl1, Fip1l1, Fkbp4, Fkbp5, Flcn,
Flot1, Flrt2, Flrt3, Flywch1, Fmc1, Fmn1, Fnbp4, Fndc1, Fndc3a, Fndc7, Focad, Fos, Fosl2, Foxg1, Foxn2, Foxn3, Foxred1, Fpgs, Fra10ac1, Frat2, Frmd4a, Frmd5, Frrs1l, Frs2, Frs3,
Fryl, Fsbp, Ftsj1, Fubp1, Fubp3, Fundc2, Fut2b, Fut8, Fuz, Fv1, Fyco1, Fyttd1, Fzd1, Fzd3, G2e3, G3bp2, Gabbr1, Gabpb1, Gabpb2, Gadd45b, Gal3st1, Galk2, Galm, Galntl6, Galt,
Gamt, Gan, Gap43, Gapvd1, Garin1a, Garnl3, Gas7, Gask1b, Gata3, Gatad2b, Gatb, Gatc, Gbf1, Gcdh, Gck, Gcnt2, Gdf5, Gdi2, Gemin2, Gemin6, Gemin7, Gfm2, Gga1, Ggct, Ggnbp1,
Ggnbp2, Ggta1, Ghsr, Gipc1, Gipc2, Git2, Gjb4, Gjc1, Gjc2, Gk5, Glb1l, Glcci1, Glce, Gle1, Glg1, Gli1, Gli2, Glipr1, Glis3, Glrb, Glrx5, Gm10032, Gm10509, Gm10644, Gm10715,
Gm10717, Gm10718, Gm10719, Gm10720, Gm10722, Gm10941, Gm11168, Gm11172, Gm12258, Gm14137, Gm14322, Gm14326, Gm14496, Gm17268, Gm17349, Gm20390, Gm20537, Gm20715, Gm21738, Gm21981, Gm26938, Gm28043, Gm28308, Gm28557, Gm29427,
Gm29609, Gm43720, Gm4861, Gm5444, Gm5447, Gm5617, Gm9936, Gmeb2, Gmfb, Gmip, Gmppb, Gnai3, Gnb1, Gnb2, Gne, Gng10, Gng2, Gng8, Gnl2, Gnpat, Golga2, Golm2, Gorasp2, Gosr1, Got2,
Gpatch8, Gpc2, Gpc6, Gpd2, Gper1, Gpkow, Gpn1, Gpn3, Gpnmb, Gpr108, Gpr180, Gpr35, Gpr85, Gpsm2, Gpx3, Gramd1b, Grb10, Grcc10, Greb1l, Grem1, Grhl2, Grhpr, Grid2ip, Gripap1, Grpel1,
Gsap, Gskip, Gspt1, Gsta1, Gsta2, Gsta5, Gstcd, Gstm1, Gsto1, Gtf2e1, Gtf2e2, Gtf2f2, Gtf3c2, Gtf3c3, Gtf3c6, Gtpbp1, Gtpbp3, Gtpbp4, Gtpbp6, Gucd1, Guk1, Gxylt1, Gys1, Gys2, H2-M3,
H2ac21, H2az1, H2bc18, H2bc4, H2bc7, H3c1, H3c2, H4c1, H6pd, Hacl1, Hadha, Hamp, Hand1, Harbi1, Haus6, Haus8, Havcr2, Hcar2, Hcn1, Hdac10, Hdac4, Hdac5, Hdac9, Hdhd3, Heatr1,
Heatr5a, Heatr5b, Heatr6, Hectd3, Helq, Herc4, Herpud1, Hes1, Hes3, Hexim1, Hexim2, Hikeshi, Hint2, Hip1, Hipk4, Hira, Hirip3, Hjurp, Hlf, Hmcn2, Hmg20b, Hmga1, Hmgb1, Hmgb2, Hmgn1,
Hmgxb4, Hnrnpa1, Hnrnpa3, Hnrnpc, Hnrnpdl, Hnrnph1, Hnrnph3, Hnrnpl, Hnrnpm, Hnrnpr, Hnrnpu, Hnrnpul1, Hoga1, Homez, Hook3, Hoxa11, Hoxa3, Hoxd3, Hoxd4, Hoxd8, Hras, Hrg, Hsd11b1, Hsd17b11, Hsd17b12,
Hsd17b7, Hsd17b8, Hsdl2, Hsf2bp, Hsp90ab1, Hsp90b1, Hspa14, Hspa1b, Hspa8, Hspb2, Hspbp1, Hspd1, Hspe1, Htra2, Hus1, Hycc2, Hyou1, Iba57, Ibtk, Ica1l, Icmt, Id3, Idh1, Idi1, Ido2,
Ids, Ier2, Ier3, Iffo2, Ifi208, Ifi211, Ifi47, Ifit3, Ifit3b, Ifna9, Ifngr1, Ifrd2, Ift172, Ift20, Ift22, Ift38, Ift46, Ift81, Igf2bp1, Igf2r, Ighmbp2, Ikbip, Il13ra2, Il16, Il17f,
Il1rl1, Il1rl2, Il33, Il6st, Ilk, Ilkap, Immt, Impa1, Impact, Ing2, Ing3, Ing4, Ino80, Ino80d, Ino80e, Inpp1, Inpp5e, Inpp5f, Insr, Ints10, Ints12, Ints13, Ints5, Ipo5, Ipo8,
Ippk, Iqcg, Iqgap3, Irag2, Irak1bp1, Irak2, Irf2bp2, Irf5, Irgm1, Irgq, Irx2, Iscu, Ist1, Isy1, Isyna1, Itga6, Itgav, Itgb1bp1, Itgb3bp, Itm2a, Itpr3, Itprip, Itsn1, Ivns1abp, Jade1,
Jag1, Jam2, Jmjd1c, Jmjd4, Jmjd6, Jmy, Josd1, Kansl1, Kansl3, Kars1, Kat2b, Kazald1, Kbtbd3, Kbtbd4, Kbtbd8, Kcmf1, Kcnab1, Kcnab3, Kcnk10, Kcnk13, Kctd10, Kctd18, Kctd20, Kctd5, Kdelr2,
Kdg4, Kdm1a, Kdm3a, Kdm5a, Kdm5c, Kdm8, Kdsr, Keap1, Khsrp, Kiaa1522, Kif11, Kif13a, Kif15, Kif1b, Kif21a, Kif23, Kif2a, Kif2b, Kif3b, Kif5b, Kif5c, Kifap3, Kifc1, Kifc5b, Kin,
Klc2, Klf15, Klf3, Klf4, Klf7, Klf9, Klhdc4, Klhl12, Klhl15, Klhl20, Klhl22, Klhl25, Klra4, Kmt2a, Kmt2d, Kmt5a, Kmt5b, Knl1, Kpna1, Kpna2, Kpna6, Kri1, Krr1, Krt80, Krt86,
Krtap2-22, Krtap4-25, Krtap4-7, Kti12, Ktn1, L3hypdh, L3mbtl2, Lactb2, Lama2, Lamp2, Laptm4b, Large1, Larp1b, Larp4b, Lats2, Lbh, Lbx2, Lca5l, Lclat1, Lcorl, Ldlrap1, Lef1, Leng8, Leprot, Leprotl1,
Lfng, Lgals2, Lgals3, Lgals8, Lgalsl, Lgr4, Lgr5, Lhx6, Lias, Lif, Lims1, Lims2, Lin28b, Lin9, Litaf, Lix1, Lix1l, Lmbr1l, Lmbrd1, Lmbrd2, Lmf2, Lmntd1, Lmo4, Lmod1, Lnx2,
Lpin2, Lpin3, Lratd2, Lrif1, Lrit3, Lrp10, Lrp11, Lrp2bp, Lrp3, Lrpap1, Lrr1, Lrrc17, Lrrc28, Lrrc40, Lrrc41, Lrrc56, Lrrc8a, Lrrc8b, Lrrfip2, Lrrk1, Lrrtm2, Lsg1, Lsm1, Lsm11, Lsm4,
Lsm5, Lsm6, Lta4h, Ltbp1, Luc7l, Luc7l2, Luzp4, Ly6g6d, Lyrm1, Lyrm7, Lysmd1, Lztfl1, Lztr1, Mab21l1, Macrod2, Mad1l1, Maea, Maf1, Mageb3, Magi1, Magoh, Maip1, Mak16, Malsu1, Man1b1,
Man2b2, Maoa, Map2k7, Map3k2, Map3k4, Map3k5, Map3k7cl, Map4, Map9, Mapk6, Mapkap1, Mapkapk2, Mapkbp1, Mapt, Marchf10, Marchf6, Marchf8, Marcks, Marf1, Mars1, Maskbp3, Mast2, Mast4, Mat2b, Mau2,
Mbd4, Mbl2, Mbnl1, Mbnl2, Mbp, Mbtd1, Mc5r, Mcat, Mcc, Mcf2l, Mcl1, Mcm3, Mcm3ap, Mcm4, Mcm7, Mcm9, Mcoln1, Mcph1, Mcur1, Mdh1b, Mdm2, Mdp1, Me3, Med13, Med15,
Med16, Med18, Med19, Med24, Med28, Med6, Med7, Med9, Mef2c, Megf8, Meis1, Meltf, Mepce, Mest, Met, Metap1, Metap2, Mettl16, Mettl21a, Mettl23, Mettl25, Mettl26, Mettl4, Mettl8, Mfap1a,
Mfap1b, Mfap3l, Mgat4a, Mgat5, Mgst3, Mia2, Micos10, Micos13, Micu1, Micu3, Mien1, Mier1, Miga2, Miip, Milr1, Mindy3, Mis18a, Mis18bp1, Mitd1, Mitf, Mkks, Mknk1, Mknk2, Mkrn3, Mlf1,
Mllt10, Mlst8, Mlxipl, Mmachc, Mmp14, Mmp19, Mmut, Mnat1, Mnt, Mnx1, Mob1a, Mocs2, Mocs3, Mogs, Mon1b, Morf4l1, Mpc2, Mpdu1, Mpdz, Mphosph6, Mphosph8, Mphosph9, Mplkip, Mpst, Mr1,
Mras, Mre11a, Mri1, Mrm1, Mrnip, Mro, Mrpl1, Mrpl11, Mrpl12, Mrpl18, Mrpl2, Mrpl20, Mrpl21, Mrpl28, Mrpl3, Mrpl30, Mrpl35, Mrpl39, Mrpl40, Mrpl43, Mrpl44, Mrpl45, Mrpl48, Mrpl55, Mrpl58,
Mrps10, Mrps15, Mrps18b, Mrps18c, Mrps2, Mrps31, Mrps34, Mrps35, Mrps5, Mrps6, Msgn1, Msh5, Msi2, Msrb3, Msx2, Mt-Cyb, Mtco1, Mtco2, Mterf2, Mterf3, Mtf2, Mtfr2, Mtg2, Mthfd2, Mtmr10,
Mtmr2, Mtmr3, Mtmr6, Mtmr9, Mtnd1, Mtnd2, Mtnd5, Mtor, Mtrf1l, Mttp, Muc1, Mybpc1, Myc, Mycn, Myd88, Myf5, Myh3, Myh9, Myl1, Myl12a, Mynn, Myo10, Myo18a, Myo1c, Myo1d,
Myo1e, Myo5b, Myo6, Myo9b, Myod1, Mysm1, N4bp2, Naa12, Naa50, Nab2, Nabp2, Nacc1, Nadk2, Naf1, Nans, Nap1l1, Napa, Nat10, Nat8f1, Natd1, Nav3, Naxe, Nbas, Nbdy, Nbea,
Nbr1, Ncapg, Ncapg2, Ncbp1, Ncbp2, Ncbp2as2, Ncbp3, Nck2, Nckap5l, Ncor2, Ncs1, Ndel1, Ndrg1, Ndrg3, Ndufaf1, Ndufb3, Ndufb4, Ndufb5, Ndufb8, Ndufs3, Ndufs5, Ndufs7, Ndufs8, Necab2, Necap2,
Nectin2, Nedd4, Negr1, Nek11, Nek3, Nek4, Nelfa, Nelfb, Nelfcd, Nelfe, Neu1, Neurl3, Neurog2, Nexn, Nf1, Nf2, Nfatc2ip, Nfic, Nfkb1, Nfkb2, Nfkbil1, Nfkbiz, Nfs1, Nfyb, Nherf1,
Nhlrc1, Nhlrc3, Nhp2, Niban2, Nif3l1, Nifk, Nip7, Nipsnap2, Nkiras2, Nktr, Nle1, Nlgn2, Nmbr, Nme1, Nmt1, Nmt2, Noa1, Nob1, Noct, Nol11, Nol12, Nol4l, Nol6, Nomo1, Nop16,
Nosip, Npat, Npdc1, Nphp3, Npm1, Npm3, Nppb, Npr3, Nprl3, Nptn, Npy1r, Nqo1, Nr1h3, Nr2c2, Nr2f1, Nr6a1, Nras, Nrbp1, Nrdc, Nrxn3, Nsa2, Nsfl1c, Nsl1, Nsmce2, Nsun2,
Nsun5, Nt5c3, Nt5m, Nub1, Nubp2, Nucb1, Nucks1, Nudt1, Nudt13, Nudt16l1, Nudt3, Nuf2, Nufip1, Nufip2, Numb, Nup153, Nup155, Nup205, Nup42, Nup54, Nup93, Nupr2, Nus1, Nutf2, Nxf1,
Nxt2, Oas1b, Oas1c, Oasl2, Oat, Oaz1, Ocm, Odc1, Ofd1, Oga, Ogdh, Ogfod2, Ogt, Oit3, Ola1, Olr1, Omd, Opa1, Opa3, Optn, Or10h1b, Or5k1b, Orc1, Orc5, Orm1,
Os9, Osbpl1a, Osbpl3, Osbpl8, Osbpl9, Osgin1, Ostc, Ostf1, Otoa, Otos, Otud7b, Otulin, Ovca2, Oxr1, Oxsr1, P2ry14, Pabpc1, Pabpc4, Pacrg, Pacrgl, Pafah2, Paics, Paip1, Paip2b, Pak1,
Pakap, Palb2, Palld, Pals1, Pam16, Pan2, Pank1, Pappa, Pard3, Park7, Parp4, Pars2, Parva, Parvb, Patl1, Patz1, Pbx4, Pcbp1, Pcbp2, Pcca, Pcdh1, Pcdh18, Pcdh7, Pcdhgc3, Pcgf2,
Pcid2, Pcm1, Pcolce, Pde4b, Pde4d, Pde5a, Pde7a, Pde7b, Pdia3, Pdk1, Pdk4, Pdlim5, Pdp1, Pds5a, Pdss1, Pdss2, Pdzd2, Pdzrn3, Peak1, Pebp1, Pecam1, Pef1, Pemt, Pepd, Per1,
Pes1, Pex1, Pex10, Pex3, Pfdn5, Pfdn6, Pfkfb2, Pfn2, Pgam2, Pgam5, Pgm2, Pgm2l1, Pheta1, Phf12, Phf14, Phf21a, Phkb, Phldb1, Phldb2, Phtf1, Phtf2, Pi4k2a, Pias1, Pigk, Pigl,
Pigt, Pigu, Pigw, Pik3c3, Pik3cb, Pinlyp, Pip4p2, Pipox, Pir, Pitpnc1, Piwil4, Pkd2l2, Pkm, Pkn1, Pkn2, Pkn3, Pkp4, Plaat3, Plagl2, Plec, Plekhb1, Plekhf1, Plekhh3, Plekhm1, Plekhm3,
Plin2, Plk3, Plk4, Plp2, Plpp3, Plppr2, Plscr1, Plscr4, Pmp22, Pmpcb, Pmvk, Pnisr, Pnma8b, Pno1, Pnpla6, Pnpla8, Poc5, Pofut2, Pold3, Poldip3, Pole, Pole3, Polg, Poli, Polq,
Polr1a, Polr1b, Polr1d, Polr1e, Polr1f, Polr1h, Polr1has, Polr2a, Polr2e, Polr2h, Polr2j, Polr3d, Polr3h, Polrmt, Pomgnt1, Pomt1, Pop1, Pop7, Por, Pot1a, Pou2f1, Pou3f2, Ppa1, Ppargc1a, Ppat,
Ppif, Ppig, Ppih, Ppil3, Ppip5k2, Ppm1b, Ppm1d, Ppm1l, Ppox, Ppp1cb, Ppp1cc, Ppp1r10, Ppp1r11, Ppp1r15b, Ppp1r16a, Ppp1r18, Ppp1r35, Ppp1r3d, Ppp1r42, Ppp1r9b, Ppp2cb, Ppp2r1a, Ppp2r1b, Ppp2r5d, Ppp6c,
Ppp6r3, Ppt1, Pradc1, Pramel12, Prdx1, Prdx3, Prepl, Prg2, Prg4, Prickle1, Prickle4, Prkaa1, Prkab2, Prkacb, Prkar1b, Prkdc, Prkn, Prkrip1, Prl2c2, Prl2c3, Prl7d1, Prmt3, Prmt7, Prn, Prnp,
Proc, Proser1, Prpf18, Prpf38a, Prpf4, Prpf6, Prps1, Prr11, Prr13, Prr14, Prrg2, Prx, Psap, Psen2, Psma1, Psma4, Psmb1, Psmb2, Psmb3, Psmb4, Psmb8, Psmc6, Psmd1, Psmd14, Psmd2,
Psmd3, Psmd4, Psmd5, Psmg1, Psmg3, Psph, Ptbp1, Ptcd3, Ptch1, Ptchd4, Pter, Ptges3, Ptgfr, Ptgfrn, Ptov1, Ptp4a1, Ptpn11, Ptpn14, Ptpn21, Ptpn22, Ptpn3, Ptpn5, Ptprh, Pum3, Pura,
Pus1, Pvr, Pwwp3a, Pxk, Pxylp1, Pycr2, Pygl, Pygm, Pym1, Pyy, Qdpr, Qki, Qpctl, Qtman, Qtrt1, Qtrt2, R3hdm1, R3hdm2, Rab11b, Rab14, Rab21, Rab28, Rab2b, Rab33b, Rab36,
Rab3il1, Rab40c, Rab4b, Rab5b, Rab7, Rabggtb, Rabif, Rabl3, Rad1, Rad21, Rad51b, Rad52, Rad54b, Rad54l, Rad54l2, Rad9b, Radil, Raf1, Ralbp1, Ralgds, Ramacl, Ran, Ranbp17, Ranbp2, Ranbp6,
Rangap1, Rangrf, Rap1b, Rap2a, Rapgef4, Rapgefl1, Rars1, Rasa4, Rassf1, Rassf6, Rb1, Rbbp5, Rbbp8, Rbm22, Rbm25, Rbm3, Rbm38, Rbm39, Rbm42, Rbm45, Rbm47, Rbm48, Rbpj, Rbsn, Rbx1,
Rc3h1, Rcan2, Rcc1, Rcc1l, Rcc2, Rcor1, Rd3l, Rdh10, Rdh11, Rdh13, Rdh5, Rdm1, Recql, Recql5, Retsat, Rev1, Rev3l, Rexo1, Rexo4, Rfk, Rftn2, Rfx1, Rfx2, Rfx3, Rfx5,
Rfx7, Rgl1, Rgs12, Rgs16, Rgs2, Rgs20, Rgs7, Rhbdd3, Rhbdf2, Rheb, Rhobtb1, Rhobtb3, Rhoc, Rhof, Rhot1, Rhot2, Rhou, Ric8a, Rin2, Rint1, Riok2, Riok3, Ripor2, Rlf, Rmc1,
Rmi2, Rmnd1, Rmnd5b, Rnasel, Rnd3, Rnf11, Rnf122, Rnf126, Rnf128, Rnf135, Rnf139, Rnf141, Rnf149, Rnf166, Rnf167, Rnf170, Rnf187, Rnf2, Rnf20, Rnf216, Rnf24, Rnf34, Rnf41, Rnf44, Rnf8,
Rnft1, Rnmt, Rnpc3, Rogdi, Ropn1l, Rora, Rpain, Rpf1, Rpia, Rpl10, Rpl10a, Rpl13, Rpl15, Rpl18, Rpl19, Rpl22, Rpl22l1, Rpl23, Rpl23a, Rpl26, Rpl27, Rpl27a, Rpl29, Rpl3, Rpl32,
Rpl34, Rpl37, Rpl37a, Rpl38, Rpl39, Rpl4, Rpl41, Rpl7, Rpl9, Rpp14, Rpp25l, Rps10, Rps14, Rps15a, Rps19, Rps19bp1, Rps20, Rps26, Rps27a, Rps3a1, Rps5, Rps6, Rps6ka5, Rps7, Rps8,
Rreb1, Rrm1, Rrp15, Rrp8, Rsl1d1, Rsph3b, Rsrc1, Rsu1, Rtcb, Rtel1, Rtkn, Rtn4, Rtp2, Rufy2, Rufy3, Rusc2, Ruvbl1, Rwdd1, Rwdd2a, Rxfp3, Rxrg, Rxylt1, Ryr3, S100a10, S100g,
S100pbp, Sac3d1, Sack1d, Sae1, Safb2, Sag, Sall4, Samd10, Samd9l, Sap30bp, Sar1a, Sass6, Satb2, Sbds, Scaf1, Scai, Scamp2, Scmh1, Scml4, Scn2a, Scn3b, Scnm1, Sco2, Scp2, Scpppq1,
Scube3, Scyl1, Scyl3, Sdcbp, Sdccag8, Sde2, Sdhaf3, Sdk2, Sec14l1, Sec16a, Sec22b, Sec23ip, Sec24b, Sec24c, Sec24d, Sec31b, Sec61g, Secisbp2, Seh1l, Selenof, Selenoi, Sema3a, Sema3d, Sema4b, Sema6c,
Sema6d, Senp1, Senp2, Septin7, Serbp1, Serf2, Serhl, Serinc3, Serpinb6b, Serpinb9b, Sertad2, Sesn2, Sesn3, Setd1b, Setd3, Setd5, Sf1, Sf3a3, Sf3b4, Sf3b6, Sfi1, Sfpq, Sft2d1, Sft2d2, Sfxn4,
Sfxn5, Sgk1, Sgk2, Sgk3, Sgms1, Sgms2, Sgo1, Sgpp1, Sgsm2, Sgsm3, Sgtb, Sh2d4a, Sh3d19, Sh3gl1, Sh3glb1, Sh3kbp1, Sh3rf3, Sharpin, Shb, Shq1, Shroom3, Siglecg, Sigmar1, Sik3, Sinhcaf,
Sipa1l3, Sirt4, Sirt6, Skap2, Skic2, Skil, Skint11, Slc12a4, Slc15a4, Slc16a1, Slc16a4, Slc16a9, Slc19a2, Slc1a1, Slc1a5, Slc20a1, Slc22a21, Slc22a26, Slc23a2, Slc25a11, Slc25a17, Slc25a25, Slc25a28, Slc25a3, Slc25a36,
Slc26a6, Slc2a13, Slc30a4, Slc30a9, Slc33a1, Slc35a2, Slc35a3, Slc35b1, Slc35b2, Slc35b3, Slc35f5, Slc35h1, Slc38a4, Slc39a13, Slc39a14, Slc39a3, Slc39a6, Slc3a2, Slc41a2, Slc4a1ap, Slc4a2, Slc5a3, Slc72a1, Slc7a5, Slc7a6os,
Slc9a1, Slc9a4, Slf1, Slfn14, Slfn9, Slirp, Slit3, Slpi, Sltm, Slx1b, Slx4, Slx4ip, Slx9, Smad3, Smad4, Smad7, Smap1, Smarcal1, Smarcb1, Smarcc2, Smarce1, Smc6, Smchd1, Smdt1, Smg8,
Smim19, Smim7, Smurf1, Smyd4, Snai1, Snap23, Snapc2, Snapin, Snd1, Sned1, Snip1, Snn, Snrnp200, Snrnp25, Snrnp27, Snrnp35, Snrnp40, Snrpb, Snrpc, Snrpd2, Snrpd3, Sntg1, Snx1, Snx11, Snx12,
Snx13, Snx17, Snx18, Snx21, Snx27, Snx29, Snx3, Snx30, Snx7, Snx8, Socs2, Socs5, Sod3, Son, Sorbs2, Sos2, Sox12, Sox4, Sox9, Sp3, Spaca6, Spag9, Sparcl1, Spart, Spata31e2,
Spatc1, Spc24, Speer4c2, Sphk1, Sphk2, Spink8, Spire2, Spred1, Sprr2g, Spry1, Spsb1, Spsb3, Sptan1, Sptbn1, Spty2d1, Sqor, Srd5a3, Srek1ip1, Srgap2, Srl, Srm, Srp9, Srpk2, Srpra, Srrm1,
Srrm3, Srrt, Srsf1, Srsf10, Srsf11, Srsf7, Ssbp1, Ssbp2, Ssbp3, Ssmem1, Ssna1, Ssr1, Ssx2ip, St13, St6gal1, St6galnac4, St7l, St8sia2, Stag1, Stag3, Stam, Stambpl1, Stard4, Stat3, Stat5b,
Stat6, Stau2, Stc1, Stc2, Steap1, Stim2, Stk10, Stk16, Stk38, Stk40, Stmn1, Stom, Stoml1, Stoml2, Ston1, Ston2, Stox2, Strip1, Strn, Stt3a, Stx16, Stx18, Styk1, Styxl1, Sucla2,
Suco, Sugct, Sugp1, Sugp2, Sulf1, Sult2b1, Sumf1, Sumf2, Supt6, Supt7l, Supv3l1, Surf1, Surf2, Surf6, Svep1, Svil, Swi5, Swt1, Syf2, Syne1, Syne2, Syngr1, Synpo2, Sys1, Syt7,
Syvn1, Taar8a, Tab1, Tab2, Taco1, Tada2a, Tada3, Taf10, Taf13, Taf15, Taf3, Taf5, Tafa2, Tafa3, Tagln2, Taldo1, Tamm41, Tank, Taok2, Taok3, Tap2, Tapbp, Tars1, Tars2, Tasp1,
Tatdn3, Tax1bp1, Tbc1d1, Tbc1d10b, Tbc1d14, Tbc1d15, Tbc1d19, Tbc1d32, Tbc1d7, Tbc1d9b, Tbce, Tbkbp1, Tbx18, Tbxas1, Tcea1, Tceanc, Tcerg1, Tcerg1l, Tcf25, Tcf3, Tcf4, Tcirg1, Tcp1, Tcte2, Tdp1,
Tedc2, Tek, Telo2, Tent4a, Terf1, Terf2ip, Tesk2, Tex14, Tex2, Tex261, Tfb1m, Tfdp2, Tg, Tgfb2, Tgfb3, Tgfbrap1, Tgif1, Tgm2, Tgs1, Thap12, Thbs2, Them4, Thop1, Thrap3, Thsd7a,
Thumpd1, Thumpd3, Thyn1, Tia1, Tiam1, Tigd3, Timm10, Timm22, Timm50, Tirap, Tk1, Tlcd3b, Tle1, Tle5, Tlr1, Tlr4, Tm2d1, Tm2d3, Tm6sf1, Tma16, Tmbim1, Tmbim4, Tmbim6, Tmcc1, Tmco6,
Tmed1, Tmem101, Tmem102, Tmem127, Tmem144, Tmem151a, Tmem156, Tmem165, Tmem167b, Tmem170, Tmem184c, Tmem198b, Tmem222, Tmem223, Tmem238, Tmem242, Tmem248, Tmem256, Tmem260, Tmem267, Tmem275, Tmem33, Tmem38a, Tmem39a, Tmem39b,
Tmem41b, Tmem43, Tmem62, Tmem64, Tmem65, Tmem67, Tmem68, Tmem69, Tmem87b, Tmem94, Tmem9b, Tmf1, Tmprss11a, Tmtc2, Tmx4, Tnfaip2, Tnfaip3, Tnfaip8, Tnfrsf12a, Tnfrsf9, Tnik, Tnks2, Tnpo1, Tnpo2, Tnpo3,
Tnrc18, Tnrc6b, Tnrc6c, Tns2, Tns3, Tob1, Tob2, Tom1, Tom1l2, Tomm20, Tomm6, Tomm7, Top2b, Topors, Tor1aip1, Tor1aip2, Tox4, Tpcn2, Tpgs2, Tpm1, Tprkb, Tpst1, Tpst2, Tpx2, Trabd,
Trabd2b, Traf3ip2, Traf6, Traf7, Traj13, Traj23, Trak2, Trap1, Triap1, Trib1, Trim2, Trim24, Trim26, Trim37, Trim47, Trim67, Trio, Trip10, Trip11, Trip12, Trip4, Trmt1, Trmt10a, Trmt10c, Trmt13,
Trmt1l, Trmt2a, Trp53, Trp53inp2, Trp53rka, Trp53rkb, Trpc2, Trpc4ap, Trpm1, Trpm7, Trpm8, Trps1, Trrap, Trub2, Tsc1, Tsc22d1, Tsfm, Tsga10, Tshr, Tshz1, Tspan14, Tspan18, Tspan31, Tspan9, Tspyl1,
Tspyl3, Tspyl4, Tsr1, Tssc4, Tssk6, Tst, Ttc13, Ttc19, Ttc32, Ttc33, Ttc39d, Ttc4, Ttc41, Tti2, Ttll11, Ttll12, Tuba1b, Tubb4b, Tubgcp4, Tufm, Tulp4, Tut1, Twnk, Txlna, Txlng,
Txn2, Txndc2, Txndc8, Txndc9, Txnip, Txnl4a, Txnl4b, Txnrd1, Txnrd2, Tyrp1, Tyw1, Tyw3, Tyw5, U2surp, U90926, Uba2, Uba5, Uba52, Ubald1, Ubap1, Ubb, Ubc, Ube2d3, Ube2f, Ube2g1,
Ube2g2, Ube2h, Ube2i, Ube2j2, Ube2k, Ube2l3, Ube2n, Ube2q1, Ube2s, Ube3b, Ubfd1, Ublcp1, Ubn2, Ubox5, Ubp1, Ubxn4, Ubxn6, Ufl1, Ugcg, Ugt1a6a, Uhrf2, Ulk2, Upf3b, Uqcc4, Uqcrc2,
Uqcrh, Urgcp, Urod, Ushbp1, Usp1, Usp15, Usp16, Usp19, Usp2, Usp20, Usp22, Usp27x, Usp32, Usp33, Usp34, Usp37, Usp40, Usp43, Usp48, Usp53, Uspl1, Utp18, Utp25, Utp3, Utp6,
Utrn, Vamp4, Vav2, Vcan, Vdac2, Vdac3, Vgf, Vgll4, Vkorc1l1, Vps13a, Vps13d, Vps18, Vps26a, Vps28, Vps29, Vps36, Vps45, Vps51, Vrk3, Vta1, Vti1a, Vwa5a, Vwa7, Wac, Wars1,
Washc5, Wbp11, Wdfy1, Wdr1, Wdr11, Wdr12, Wdr25, Wdr31, Wdr37, Wdr43, Wdr46, Wdr55, Wdr62, Wdr7, Wdr70, Wdr75, Wdr76, Wdr81, Wdsub1, Wfs1, Whrn, Wif1, Wipf1, Wipi2, Wls,
Wnt1, Wnt5a, Wrap53, Wsb1, Wsb2, Wtap, Wwtr1, Xaf1, Xdh, Xrcc1, Xrcc5, Xrcc6, Xrn1, Xtbd1, Xxylt1, Yap1, Yars1, Yars2, Yif1a, Yif1b, Yipf2, Yju2, Yme1l1, Ypel4, Ypel5,
Yrdc, Ythdc1, Ywhaq, Zar1, Zbed3, Zbtb12, Zbtb24, Zbtb38, Zbtb40, Zbtb45, Zbtb7a, Zbtb7b, Zbtb9, Zc2hc1b, Zc3h12a, Zc3h6, Zc3h7a, Zc3hc1, Zcchc14, Zcchc17, Zcchc2, Zcchc4, Zcchc8, Zcwpw1, Zdhhc4,
Zdhhc6, Zeb2, Zfand4, Zfand6, Zfas1, Zfp1, Zfp106, Zfp11, Zfp111, Zfp143, Zfp148, Zfp189, Zfp207, Zfp212, Zfp217, Zfp219, Zfp229, Zfp248, Zfp260, Zfp287, Zfp3, Zfp326, Zfp341, Zfp354c, Zfp365,
Zfp367, Zfp36l1, Zfp382, Zfp385b, Zfp40, Zfp407, Zfp408, Zfp414, Zfp428, Zfp457, Zfp473, Zfp512, Zfp513, Zfp516, Zfp521, Zfp523, Zfp568, Zfp608, Zfp609, Zfp61, Zfp62, Zfp639, Zfp65, Zfp652, Zfp655,
Zfp661, Zfp688, Zfp696, Zfp703, Zfp708, Zfp719, Zfp729b, Zfp738, Zfp760, Zfp764, Zfp770, Zfp777, Zfp809, Zfp827, Zfp874a, Zfp882, Zfp9, Zfp91, Zfp93, Zfp933, Zfp947, Zfp948, Zfp954, Zfp960, Zfp961,
Zfp974, Zfp983, Zfp995, Zfpl1, Zfr, Zfyve1, Zfyve19, Zfyve26, Zfyve27, Zfyve9, Zhx2, Zhx3, Zmat5, Zmpste24, Zmym4, Zmym6, Zmynd8, Znfx1, Zng1, Znhit3, Znhit6, Znrd2, Znrf3, Zranb1, Zscan12,
Zscan20, Zscan21, Zscan22, Zscan26, Zswim4, Zswim7, Zswim8, Zup1, Zwilch, Zwint, Zzef1
